# GOBP_CHRONIC_INFLAMMATORY_RESPONSE

Organism: Homo sapiens
Source: MSigDB 2026.2.Hs, GO biological process

chronic inflammatory response

Members (15):
CCL11, TNFAIP3, CXCL13, THBS1, CEBPB, TNF, VCAM1, CAMP, VNN1, S100A9, GSTCD, SCN11A, NFKBIZ, S100A8, CCL5

Exact source: GO:0002544
